Disease: motor neuron disease
Species: Homo sapiens
Database: Rat Genome Database disease ontology annotations
Description: A neurodegenerative disease that is located in the motor neurons.
Identifier: DOID:231
Synonyms: familial motor neuron disease; Lower Motor Neuron Disease; motor neuron diseases; Motor System Disease; Motor System Diseases; secondary motor neuron disease
Parent terms: is a neurodegenerative disease; is a neuromuscular disease
Child terms with annotated genes: spinal muscular atrophy (84); progressive muscular atrophy (2); progressive bulbar palsy (11); MOTOR NEURON ATROPHY (248); Primary Lateral Sclerosis Juvenile (1)
Further genes annotated only to more specific terms: 309
Evidence codes: EXP inferred from experiment; IAGP association of genotype and phenotype; IEP expression pattern; IMP mutant phenotype; ISO sequence orthology; ISS sequence or structural similarity

Genes annotated directly (17):
- SOD1 (superoxide dismutase 1): EXP from CTD PMID:16702190; IAGP from ClinVar PMID:15258228; IAGP from ClinVar PMID:28089114; 1 more
- MT3 (metallothionein 3): ISO PMID:16382788
- GSTT1 (glutathione S-transferase theta 1): susceptibility, IAGP PMID:10215103
- HTRA2 (HtrA serine peptidase 2): ISO PMID:22976834 | treatment, IMP PMID:22976834
- NOS1 (nitric oxide synthase 1): IEP PMID:12200626
- RHOT1 (ras homolog family member T1): ISS from MouseDO
- AIF1 (allograft inflammatory factor 1): ISO PMID:18931666
- TBK1 (TANK binding kinase 1): IAGP from ClinVar PMID:21447600; IAGP from ClinVar PMID:25700176; IAGP from ClinVar PMID:25741868; 2 more
- TARDBP (TAR DNA binding protein): IAGP PMID:18288693; IAGP from ClinVar PMID:18372902; IAGP from ClinVar PMID:18931000; 1 more
- PNPLA6 (patatin like domain 6, lysophospholipase): EXP from CTD PMID:18313024
- NEK1 (NIMA related kinase 1): IAGP from ClinVar PMID:25741868; IAGP from ClinVar PMID:28089114
- PRDX3 (peroxiredoxin 3): EXP from CTD PMID:16702190
- VIM (vimentin): EXP from CTD PMID:16831193
- OPTN (optineurin): IAGP from ClinVar PMID:28089114
- GARS1 (glycyl-tRNA synthetase 1): IAGP from ClinVar
- SLC52A3 (solute carrier family 52 member 3): IAGP from ClinVar PMID:25741868
- MPZ (myelin protein zero): IAGP from ClinVar PMID:25741868
